Organism: Mus musculus
Source: Gene Ontology annotations
Aspect: cellular component
Evidence codes: IBA biological aspect of ancestor; IDA direct assay; IEA electronic annotation; ISO sequence orthology; ISS sequence or structural similarity; NAS non-traceable author statement

Genes annotated directly (25):
- Atxn7 (ataxin 7): part of, NAS PMID:19114550
- Atxn7l3 (ataxin 7-like 3): part of, NAS PMID:19114550; ISS; IBA; IEA; 1 more
- Eny2 (ENY2 transcription and export complex 2 subunit): part of, NAS PMID:19114550; IEA; ISS; IBA; 1 more
- Gm61616: part of, IEA
- Gm61617: part of, IEA
- Kat2a (K(lysine) acetyltransferase 2A): part of, IDA PMID:19103755; NAS PMID:19114550; ISO
- Kat2b (K(lysine) acetyltransferase 2B): part of, NAS PMID:19114550; NAS PMID:9674425
- Sf3b3 (splicing factor 3b, subunit 3): part of, NAS PMID:19114550
- Sf3b5 (splicing factor 3b, subunit 5): part of, NAS PMID:19114550
- Sgf29: part of, NAS PMID:19114550; IEA; IBA
- Supt20: part of, NAS PMID:19114550; IEA; IBA
- Supt3: part of, IDA PMID:28893950; IEA; ISO
- Supt7l (SPT7-like, STAGA complex gamma subunit): part of, NAS PMID:19114550; IEA; ISO
- Tada1 (transcriptional adaptor 1): part of, NAS PMID:19114550; IBA; IEA; ISO
- Tada2a (transcriptional adaptor 2A): part of, NAS PMID:9674425; ISO
- Tada2b (transcriptional adaptor 2B): part of, IDA PMID:19103755; NAS PMID:19114550
- Tada3 (transcriptional adaptor 3): part of, IDA PMID:19103755; NAS PMID:19114550; NAS PMID:9674425; IBA; 2 more
- Taf10 (TATA-box binding protein associated factor 10): part of, NAS PMID:19114550; NAS PMID:9674425; IBA; IEA; 1 more
- Taf12 (TATA-box binding protein associated factor 12): part of, IDA PMID:19103755; NAS PMID:19114550; NAS PMID:9674425; IEA; 1 more
- Taf5l (TATA-box binding protein associated factor 5 like): part of, NAS PMID:19114550; NAS PMID:9674425; IBA; IEA; 1 more
- Taf6 (TATA-box binding protein associated factor 6): part of, IEA
- Taf6l (TATA-box binding protein associated factor 6 like): part of, NAS PMID:19114550; NAS PMID:9674425; IEA; ISO
- Taf9 (TATA-box binding protein associated factor 9): part of, NAS PMID:19114550; NAS PMID:9674425; IBA; ISO
- Trrap (transformation/transcription domain-associated protein): part of, NAS PMID:19114550; IDA PMID:28893950; NAS PMID:9674425; ISO
- Usp22 (ubiquitin specific peptidase 22): part of, NAS PMID:19114550; ISS; IEA; ISO

GO term: SAGA complex
A SAGA-type histone acetyltransferase complex that deubiquitinates H2A and/or H2B. This complex is organized into several functional submodules: a structural core including the activator binding module and consisting of ADA1 or a homolog, members of the SPT and TAF protein families as well as promotor recruitment factor TRRAP/TRA1, a histone acetyltransferase (HAT) module consisting of GCN5/KAT2A or PCAF/KAT2B, ADA2, ADA3/NGG1, and SGF29 or homologues thereof, a histone deubiquitinase (DUB) module consisting of ATXN7/SGF73, ATXN7L3/SGF11, ENY2/SUS1 and USP22/UBP8 or homologues thereof, and in some taxa a splicing module consisting of SF3B3 and SF3B5 or homologues thereof (not in fungi). In budding yeast also contains Spt8 which distinguishes it from SAGA-like (SLIK) complex (GO:0046695).
Identifier: GO:0000124
Synonyms: Spt-Ada-Gcn5-acetyltransferase complex
Parent terms: is a SAGA-type complex; is a peptidase complex
